GO term: positive regulation of monocyte chemotactic protein-1 production
Species: Mus musculus
Database: Gene Ontology annotations
Description: Any process that activates or increases the frequency, rate, or extent of production of monocyte chemotactic protein-1.
Identifier: GO:0071639
Synonyms: positive regulation of CCL2 production; positive regulation of MCP-1 production
Parent terms: is a positive regulation of chemokine production; is a regulation of monocyte chemotactic protein-1 production
Regulates: positively regulates monocyte chemotactic protein-1 production
Aspect: biological process
Evidence codes: IDA direct assay; IEA electronic annotation; IGI genetic interaction; IMP mutant phenotype; ISO sequence orthology; ISS sequence or structural similarity

Genes annotated directly (9):
- Nod2 (nucleotide-binding oligomerization domain containing 2): involved in, IMP (occurs in embryonic fibroblast; part of response to muramyl dipeptide) PMID:16203728
- Cd84 (CD84 antigen): involved in, IDA PMID:20628063
- Ager (advanced glycosylation end product-specific receptor): acts upstream of or within, IGI with UniProtKB:P02638 (occurs in macrophage) PMID:24995813
- Adipoq (adiponectin, C1Q and collagen domain containing): involved in, ISS; IEA; ISO
- Selenok (selenoprotein K): involved in, IMP (happens during regulation of calcium-mediated signaling; happens during positive regulation of defense response to virus by host) PMID:21220695
- Mcoln2 (mucolipin 2): acts upstream of or within, IMP (occurs in macrophage) PMID:26432893
- Trpv4 (transient receptor potential cation channel, subfamily V, member 4): involved in, IMP (occurs in adipocyte) PMID:23021218
- Camp (cathelicidin antimicrobial peptide): involved in, ISO; IEA
- Hmgb1 (high mobility group box 1): involved in, IMP PMID:19264983

Genes annotated directly: involved in, ISO (7):
Oas1d, Oas1f, Oas1c, Oas1h, Oas1e, Clec7a, Oas1a

Genes annotated directly: involved in, IEA; ISO (4):
Syk, Oas3, Twist1, Il1b
